Organism: Mus musculus
Source: Alliance of Genome Resources disease annotations
Evidence codes: IEA electronic annotation; TAS traceable author statement

Associated genes (1):
- Cxcr4 (C-X-C motif chemokine receptor 4): implicated, TAS (Cxcr4<tm1.1Bala>) PMID:22438253 | implicated via orthology, IEA based on CXCR4 (Hsa)

Disease: WHIM syndrome 1
An immunodeficiency disease that is characterized by neutropenia, hypogammaglobulinemia, and extensive human papillomavirus infection and that has material basis in heterozygous mutation in the CXCR4 gene on chromosome 2q22.
Identifier: DOID:0060591
Synonyms: CXCR4-RELATED CONDITION; warts, hypogammaglobulinemia, infections, and myelokathexis syndrome 1; WHIMS1
Parent terms: is a autosomal dominant disease; is a skin papilloma; is a WHIM Syndrome
